GO term: positive regulation of calcineurin-NFAT signaling cascade
Species: Mus musculus
Database: Gene Ontology annotations
Description: Any process that activates or increases the frequency, rate or extent of signaling via the calcineurin-NFAT signaling cascade.
Identifier: GO:0070886
Synonyms: positive regulation of calcineurin-NFAT signalling cascade; up regulation of calcineurin-NFAT signaling cascade; up-regulation of calcineurin-NFAT signaling cascade; upregulation of calcineurin-NFAT signaling cascade
Parent terms: is a regulation of calcineurin-NFAT signaling cascade; is a positive regulation of calcineurin-mediated signaling
Regulates: positively regulates calcineurin-NFAT signaling cascade
Aspect: biological process
Evidence codes: IBA biological aspect of ancestor; IDA direct assay; IEA electronic annotation; IGI genetic interaction; IMP mutant phenotype; ISO sequence orthology; ISS sequence or structural similarity; NAS non-traceable author statement

Genes annotated directly (18):
- 3425401B19Rik (RIKEN cDNA 3425401B19 gene): involved in, IMP PMID:28717008; IBA; ISO
- Akap5 (A kinase anchor protein 5): involved in, NAS PMID:22343722; ISO
- Akap6 (A kinase anchor protein 6): involved in, ISO
- Cherp (calcium homeostasis endoplasmic reticulum protein): involved in, ISO
- Chp2 (calcineurin-like EF hand protein 2): involved in, ISS; IBA; IEA; ISO
- Cib1 (calcium and integrin binding 1): involved in, IMP PMID:20639889; IBA; ISO
- Clec7a (C-type lectin domain family 7, member a): involved in, IMP (occurs in dendritic cell; has input UniProtKB:P97305; part of response to yeast) PMID:19136564; IMP (occurs in dendritic cell; has input Nfatc2; part of response to yeast) PMID:19136564
- Erbb3 (erb-b2 receptor tyrosine kinase 3): acts upstream of or within, IGI with Nrg1 (occurs in Schwann cell; occurs in dorsal root ganglion) PMID:19179536
- Lmcd1 (LIM and cysteine-rich domains 1): involved in, IMP PMID:20026769; IBA; IEA; ISO
- Nrg1 (neuregulin 1): acts upstream of or within, IGI with Erbb3 (occurs in Schwann cell; occurs in dorsal root ganglion) PMID:19179536
- Ppp3ca (protein phosphatase 3, catalytic subunit, alpha isoform): involved in, NAS PMID:22343722; NAS PMID:8631904
- Ppp3cb (protein phosphatase 3, catalytic subunit, beta isoform): involved in, NAS PMID:22343722; NAS PMID:8631904
- Ppp3cc (protein phosphatase 3, catalytic subunit, gamma isoform): involved in, NAS PMID:22343722; NAS PMID:8631904
- Ppp3r1 (protein phosphatase 3, regulatory subunit B, alpha isoform (calcineurin B, type I)): involved in, NAS PMID:22343722; NAS PMID:8631904
- Ppp3r2 (protein phosphatase 3, regulatory subunit B, alpha isoform (calcineurin B, type II)): involved in, NAS PMID:22343722; NAS PMID:8631904
- Slc12a1 (solute carrier family 12, member 1): acts upstream of or within, IMP (occurs in kidney loop of Henle medullary thick ascending limb epithelial cell) PMID:21228109; IMP PMID:21228109
- Sppl3 (signal peptide peptidase 3): involved in, IDA PMID:25384971; ISS; IEA; ISO
- Tnf (tumor necrosis factor): acts upstream of or within, ISO

Genes annotated directly: involved in, IEA; ISO (4):
Igf1, Ptbp1, Camta1, Slc9a1

Complexes and other annotated entities (12):
- Calcineurin-Calmodulin complex, alpha-R2 variant: involved in, NAS PMID:8631904
- Calcineurin-Calmodulin complex, beta-R1 variant: involved in, NAS PMID:8631904
- Calcineurin-Calmodulin-AKAP5 complex, beta-R2 variant: involved in, NAS PMID:22343722
- Calcineurin-Calmodulin complex, alpha-R1 variant: involved in, NAS PMID:8631904
- Calcineurin-Calmodulin-AKAP5 complex, beta-R1 variant: involved in, NAS PMID:22343722
- Calcineurin-Calmodulin complex, gamma-R1 variant: involved in, NAS PMID:8631904
- Calcineurin-Calmodulin-AKAP5 complex, alpha-R2 variant: involved in, NAS PMID:22343722
- Calcineurin-Calmodulin-AKAP5 complex, alpha-R1 variant: involved in, NAS PMID:22343722
- Calcineurin-Calmodulin-AKAP5 complex, gamma-R1 variant: involved in, NAS PMID:22343722
- Calcineurin-Calmodulin complex, gamma-R2 variant: involved in, NAS PMID:8631904
- Calcineurin-Calmodulin complex, beta-R2 variant: involved in, NAS PMID:8631904
- Calcineurin-Calmodulin-AKAP5 complex, gamma-R2 variant: involved in, NAS PMID:22343722
